Relations of Homo sapiens TNRC6C in MSigDB transcription factor motif sets, through Pathway Commons

TNRC6C has its expression controlled by AR; GATA1; NFE2L2; REPIN1; TFAP4.